Organism: Homo sapiens
Source: Enrichr library Rare Diseases AutoRIF ARCHS4 Predictions
Set type: genes associated with a disease
Resource: https://amp.pharm.mssm.edu/geneshot/

Genes (200):
ABL1, ACACA, ACIN1, ACLY, ACTN4, AFAP1, AFF4, AHCTF1, ANKRD17, ANKRD52, ANLN, AP2B1, AP3D1, APP, ARHGAP35, ASCC3, ASXL1, ATAD2, ATRN, ATXN2L, BLTP2, BPNT2, CAD, CALR, CANX,
CAPRIN1, CARM1, CCAR2, CDC42BPB, CHD4, CKAP5, CLTC, CLUH, CNOT1, CNOT12, CTNNA1, DAG1, DDB1, DDX42, DHX9, DIDO1, DYNC1H1, ECPAS, EEF2, EIF3A, EIF3B, EIF4B, EIF4G1, EIF4G2, EP400,
ESYT2, FAM168B, FBXL19, FKBP10, FLNB, FUBP3, GALNT2, GANAB, GCN1, GPR107, GTF2I, GTF3C1, HCFC1, HDGF, HDLBP, HEATR1, HECTD1, HERC2, HNRNPL, HNRNPU, HNRNPUL1, HTT, HUWE1, HYOU1, ICE1,
ICMT, ILF3, INCENP, INTS1, IPO5, IPO7, KDM5C, KHSRP, KIF5B, KIFC1, KIRREL1, KPNB1, LAMC1, LARP1, LMNB1, LMNB2, LRPPRC, LRRC59, LSS, MAP4, MBTPS1, MDN1, MED13, MPRIP, MTCL2,
MTOR, MYBBP1A, NACC1, NCAPD2, NCAPD3, NCKAP1, NDST1, NFE2L1, NOMO1, NONO, NOP9, NSD2, NUFIP2, NUMA1, NUP153, NUP205, NUP98, PANK3, PIEZO1, PIP5K1A, PKM, PLCG1, PLXNA1, POLE, POLR2A,
PRC1, PRKDC, PRPF8, PRRC2A, PRRC2B, PTBP1, PTK7, PTPN11, PTPRK, PTPRS, RACGAP1, RAD23B, RAI1, RALGAPB, RANBP2, RANGAP1, RBM12, RNF169, RPTOR, RRBP1, SACS, SEC16A, SEC61A1, SENP3, SF3B3,
SFPQ, SH3BP4, SLC39A7, SLC4A2, SLC7A1, SMC1A, SMG5, SNRNP200, SPTAN1, SPTBN1, SRCAP, SREBF2, SRRM2, SSRP1, SUPT6H, TAOK2, TASOR2, TCF20, TEAD1, TICRR, TM9SF3, TNPO1, TNPO2, TRIM28, TRIO,
TRIP12, TRRAP, U2AF2, UBA1, UBE3C, UBFD1, UBQLN1, UBR4, UBR5, UGGT1, UPF1, URB1, USP24, USP5, VAV2, WNK1, XPO1, XPOT, YBX1, YLPM1, ZC3H7B, ZCCHC14, ZFP91, ZFYVE9, ZNF664

Gene set: Colpocephaly
